# MP:0000681 abnormal thyroid gland morphology

Organism: Mus musculus
Source: Enrichr library MGI Mammalian Phenotype 2017
Set type: genes associated with a phenotype

Genes (19):
- Slc26a4 (solute carrier family 26, member 4)
- Pten (phosphatase and tensin homolog)
- Wfs1 (wolframin ER transmembrane glycoprotein)
- Lrpap1 (low density lipoprotein receptor-related protein associated protein 1)
- Mmp15 (matrix metallopeptidase 15)
- Runx2 (runt related transcription factor 2)
- Ctsb (cathepsin B)
- Fas (Fas cell surface death receptor)
- Ap1g1 (adaptor protein complex AP-1, gamma 1 subunit)
- Pax3 (paired box 3)
- Hoxa3 (homeobox A3)
- Prlr (prolactin receptor)
- CTSV
- Mogs (mannosyl-oligosaccharide glucosidase)
- Pax8 (paired box 8)
- Tpo (thyroid peroxidase)
- Hhex (hematopoietically expressed homeobox)
- Ret (ret proto-oncogene)
- Chrd (chordin)
